Regulator: Ddx20 (DEAD box helicase 20)
Species: Mus musculus
Database: RegNetwork

Targets (46):
- Gemin4 (gem nuclear organelle associated protein 4)
- Nup42 (nucleoporin 42)
- Sip1
- Nup210 (nucleoporin 210)
- Nup88 (nucleoporin 88)
- Snrpg (small nuclear ribonucleoprotein polypeptide G)
- Rae1 (ribonucleic acid export 1)
- Nup58 (nucleoporin 58)
- Ncor1 (nuclear receptor co-repressor 1)
- Ranbp2 (RAN binding protein 2)
- Snrpd1 (small nuclear ribonucleoprotein D1)
- Nup160 (nucleoporin 160)
- Ncbp2 (nuclear cap binding protein subunit 2)
- Ncbp1 (nuclear cap binding protein subunit 1)
- Snrpd3 (small nuclear ribonucleoprotein D3)
- Nup43 (nucleoporin 43)
- Nup153 (nucleoporin 153)
- Snrpb (small nuclear ribonucleoprotein B)
- Gemin8 (gem nuclear organelle associated protein 8)
- Aaas (achalasia, adrenocortical insufficiency, alacrimia)
- Tgs1 (trimethylguanosine synthase 1)
- Gemin7 (gem nuclear organelle associated protein 7)
- Phax (phosphorylated adaptor for RNA export)
- Wdr77 (WD repeat domain 77)
- Snrpf (small nuclear ribonucleoprotein polypeptide F)
- Gemin5 (gem nuclear organelle associated protein 5)
- Foxl2 (forkhead box L2)
- Pom121 (nuclear pore membrane protein 121)
- Ncor2 (nuclear receptor co-repressor 2)
- Nup214 (nucleoporin 214)
- Seh1l (SEH1-like (S. cerevisiae)
- Snupn (snurportin 1)
- Nup85 (nucleoporin 85)
- Prmt5 (protein arginine N-methyltransferase 5)
- Nup133 (nucleoporin 133)
- Nup205 (nucleoporin 205)
- Nup37 (nucleoporin 37)
- Gemin6 (gem nuclear organelle associated protein 6)
- Nup188 (nucleoporin 188)
- Etv3 (ets variant 3)
- Sin3a (SIN3 transcription regulator family member A)
- Hdac2 (histone deacetylase 2)
- Smn1 (survival motor neuron 1)
- Nup54 (nucleoporin 54)
- Nup107 (nucleoporin 107)
- Strap (serine/threonine kinase receptor associated protein)
